GO Molecular Function Annotations 2023
Organism: Homo sapiens
Source: Harmonizome
curated annotations of genes with molecular functions

## phosphatidylserine floppase activity
Genes: ABCA1, ABCA7

## L-amino-acid oxidase activity
Catalysis of the reaction: a L-amino acid + H2O + O2 = a 2-oxo acid + NH3 + hydrogen peroxide. (Gene Ontology, GO_0001716)
Genes: IL4I1

## glycoprotein-fucosylgalactoside alpha-N-acetylgalactosaminyltransferase activity
Catalysis of the reaction: UDP-N-acetyl-D-galactosamine + glycoprotein-alpha-L-fucosyl-(1,2)-D-galactose = UDP + glycoprotein-N-acetyl-alpha-D-galactosaminyl-(1,3)-(alpha-L-fucosyl-(1,2))-D-galactose. (Gene Ontology, GO_0004380)
Genes: ABO

## NAD-dependent protein lipoamidase activity
Genes: SIRT4

## 3-oxoacyl-[acyl-carrier-protein] synthase activity
Catalysis of the reaction: acyl-[acyl-carrier protein] + malonyl-[acyl-carrier protein] = 3-oxoacyl-[acyl-carrier protein] + CO2 + [acyl-carrier protein]. (Gene Ontology, GO_0004315)
Genes: OXSM

## cardiolipin synthase (CMP-forming)
Genes: CRLS1

## propionyl-CoA carboxylase activity
Catalysis of the reaction: ATP + propanoyl-CoA + HCO3- = ADP + phosphate + (S)-methylmalonyl-CoA. (Gene Ontology, GO_0004658)
Genes: PCCA, PCCB

## aminoacyl-tRNA editing activity
The hydrolysis of an incorrectly aminoacylated tRNA. (Gene Ontology, GO_0002161)
Genes: AARS1, AARS2, AARSD1, DTD2, TARS2

## thiosulfate-thiol sulfurtransferase activity
Genes: TSTD1

## ADP-ribose diphosphatase activity
Catalysis of the reaction: ADP-ribose + H2O = AMP + D-ribose 5-phosphate. (Gene Ontology, GO_0047631)
Genes: ADPRM, CLU, NUDT5, NUDT6, NUDT9

## ethanolaminephosphotransferase activity
Catalysis of the reaction: CDP-ethanolamine + 1,2-diacylglycerol = CMP + a phosphatidylethanolamine. (Gene Ontology, GO_0004307)
Genes: CEPT1, PGF, SELENOI

## oxysterol 7-alpha-hydroxylase activity
Catalysis of the reaction: an oxysterol + NADPH + O2 = 7-alpha-hydroxylated oxysterol + NADP+ + H2O. (Gene Ontology, GO_0008396)
Genes: CYP39A1, CYP7B1

## hepoxilin-epoxide hydrolase activity
Catalysis of the reaction: (5Z,9E,14Z)-(8x,11R,12S)-11,12-epoxy-8-hydroxyicosa-5,9,14-trienoate + H2O = (5Z,9E,14Z)-(8x,11x,12S)-8,11,12-trihydroxyicosa-5,9,14-trienoate. (Gene Ontology, GO_0047977)
Genes: ALOX12

## homogentisate 1,2-dioxygenase activity
Catalysis of the reaction: homogentisate + O(2) = 4-maleylacetoacetate + H(+). (Gene Ontology, GO_0004411)
Genes: HGD

## alpha-1,3-mannosylglycoprotein 4-beta-N-acetylglucosaminyltransferase activity
Catalysis of the reaction: UDP-N-acetyl-D-glucosamine + (N-acetyl-beta-D-glucosaminyl-1,2)-alpha-D-mannosyl-1,3-(beta-N-acetyl-D-glucosaminyl-1,2-alpha-D-mannosyl-1,6)-beta-D-mannosyl-R = UDP + N-acetyl-beta-D-glucosaminyl-1,4-(N-acetyl-D-glucosaminyl-1,2)-alpha-D-mannosyl-1,3-(beta-N-acetyl-D-glucosaminyl-1,2-alpha-D-mannosyl-1,6)-beta-D-mannosyl-R. (Gene Ontology, GO_0008454)
Genes: MGAT4A, MGAT4B, MGAT4C

## acetyl-CoA binding
Genes: NAA80, PANK1, PANK3, TAF1

## pantothenate kinase activity
Catalysis of the reaction: ATP + pantothenate = ADP + D-4'-phosphopantothenate. (Gene Ontology, GO_0004594)
Genes: PANK1, PANK2, PANK3, PANK4

## NAD-dependent protein decrotonylase activity
Genes: SIRT1

## endoribonuclease inhibitor activity
Stops, prevents or reduces the activity of an endoribonuclease, any enzyme that catalyzes the hydrolysis of ester linkages within ribonucleic acid by creating internal breaks. (Gene Ontology, GO_0060698)
Genes: ABCE1, TMBIM6

## corticosterone 18-monooxygenase activity
Catalysis of the reaction: corticosterone + reduced adrenal ferredoxin + O2 = 18-hydroxycorticosterone + oxidized adrenal ferredoxin + H2O. (Gene Ontology, GO_0047783)
Genes: CYP11B1, CYP11B2

## myosin VI binding
Interacting selectively and non-covalently with a class VI myosin. The myosin VI heavy chain has a single IQ motif in the neck and a tail region with a coiled coil domain followed by a unique globular domain, a unique insertion that enables myosin VI to move towards the pointed or minus end of actin filaments. (Gene Ontology, GO_0070853)
Genes: IQGAP3, LMTK2, TOM1

## GTP cyclohydrolase I activity
Catalysis of the reaction: GTP + H2O = formate + 7,8-dihydroneopterin 3'-triphosphate. (Gene Ontology, GO_0003934)
Genes: GCH1

## bisphosphoglycerate mutase activity
Catalysis of the reaction: 3-phospho-D-glyceroyl phosphate = 2,3-bisphospho-D-glycerate. (Gene Ontology, GO_0004082)
Genes: BPGM, PGAM1

## phosphatidylcholine-retinol O-acyltransferase activity
Catalysis of the reaction: retinol-[cellular-retinol-binding-protein] + phosphatidylcholine = retinyl-ester-[cellular-retinol-binding-protein] + 2-acylglycerophosphocholine. (Gene Ontology, GO_0047173)
Genes: LRAT

## glycine hydroxymethyltransferase activity
Catalysis of the reaction: 5,10-methylenetetrahydrofolate + glycine + H2O = tetrahydrofolate + L-serine. (Gene Ontology, GO_0004372)
Genes: SHMT1, SHMT2

## amine N-methyltransferase activity
Catalysis of the reaction: S-adenosyl-L-methionine + an amine = S-adenosyl-L-homocysteine + a methylated amine. (Gene Ontology, GO_0030748)
Genes: INMT

## inositol-3-phosphate synthase activity
Catalysis of the reaction: D-glucose 6-phosphate = 1D-myo-inositol 3-phosphate. This reaction requires NAD, which dehydrogenates the CHOH group to CO at C-5 of the glucose 6-phosphate, making C-6 into an active methylene, able to condense with the aldehyde at C-1. Finally, the enzyme-bound NADH reconverts C-5 into the CHOH form. (Gene Ontology, GO_0004512)
Genes: ISYNA1

## ethanol binding
Interacting selectively and non-covalently with ethanol, CH(3)-CH(2)-OH. (Gene Ontology, GO_0035276)
Genes: ADH7

## beta-3 adrenergic receptor binding
Interacting selectively and non-covalently with a beta-3 adrenergic receptor. (Gene Ontology, GO_0031699)
Genes: ARRDC3

## pristanoyl-CoA oxidase activity
Catalysis of the reaction: pristanoyl-CoA + O2 = trans-2,3-dehydropristanoyl-CoA + hydrogen peroxide. (Gene Ontology, GO_0016402)
Genes: ACOX3

